gluconolactonase activity
Dictyostelium discoideum, Gene Ontology annotations

Catalysis of the reaction: D-glucono-1,5-lactone + H2O = D-gluconate.

Identifier: GO:0004341
Parent terms: is a carboxylic ester hydrolase activity
Aspect: molecular function
Evidence codes: IBA biological aspect of ancestor

Genes annotated directly (1):
- rgn (senescence marker protein-30 family protein): enables, IBA
